Organism: Homo sapiens
Source: Enrichr library Jensen TISSUES
Set type: genes or proteins expressed in a tissue or cell type
Resource: http://tissues.jensenlab.org/

Genes (16):
- ACAN (aggrecan)
- BGLAP (bone gamma-carboxyglutamate protein)
- BMP6 (bone morphogenetic protein 6)
- COL2A1 (collagen type II alpha 1 chain)
- ENG (endoglin)
- MSX2 (msh homeobox 2)
- NT5E (5'-nucleotidase ecto)
- PTPRC (protein tyrosine phosphatase receptor type C)
- RUNX2 (RUNX family transcription factor 2)
- SEC24C (SEC24 homolog C, COPII component)
- SOX5 (SRY-box transcription factor 5)
- SOX6 (SRY-box transcription factor 6)
- SOX9 (SRY-box transcription factor 9)
- SP7 (Sp7 transcription factor)
- SPARC (secreted protein acidic and cysteine rich)
- THY1 (Thy-1 cell surface antigen)

Gene set: Chondroblast
